# Neutrophil:Undefined

Organism: Homo sapiens
Source: Enrichr library CellMarker Augmented 2021
Set type: marker genes of a cell type
Resource: http://biocc.hrbmu.edu.cn/CellMarker/

Genes (33):
FCGR2A CEACAM6 CEACAM3 MME TLR6 FCGR3B TLR9 FCGR2B CSF3R CEACAM1 CD55 ITGAM FCAR CR1 TLR4 CEACAM8 TLR2 CD93 BST1 SPN CD24 CD177 CD44 ITGB2 CSF2RA
CXCR1 S100A8 FCGR2C FUT4 NECTIN2 S100A9 FCGR3A TLR1
